Organism: Homo sapiens
Source: Harmonizome dataset GeneSigDB Published Gene Signatures
Set type: PubMedID
Association: gene-PubMedID associations by PubMedID of publication reporting gene signature
Measurement: association by data aggregation

Genes (615):
ABCA7, ABCA8, ABCB1, ABCC4, ABHD10, ABHD17A, ABHD2, ABR, ACTR2, ADARB1, ADCY7, ADCY9, ADGB, ADK, ADNP2, ADRB2, ADRM1, AGRN, AK2, AKR7A2, AKR7A3, ALDH3A2, ANP32CP, AP1B1, AP5S1,
APOBR, APP, AQP4, AREG, ARHGAP1, ARHGAP11A, ARHGAP45, ARHGEF3, ARHGEF40, ARL6IP5, ARPC1B, ARPC2, ARPC4-TTLL3, ASAP3, ASPSCR1, ATG3, ATP1B1, ATP2A3, ATP2C1, ATP6V0E1, ATP8B4, B4GALT1, BAALC, BAIAP3, BARX2,
BATF, BCAT1, BCKDHB, BCRP6, BEGAIN, BID, BIN1, BMP5, BORCS6, BRD8, BTG3, BTN3A3, C11orf21, C11ORF48, C1orf174, C1orf54, C1RL, CA4, CACNG5, CALM1, CAND2, CAPG, CASP1, CAT, CAV1,
CAVIN1, CBFB, CCL23, CCND3, CCNG1, CCR1, CD1E, CD200, CD2BP2, CD300C, CD302, CD3D, CD99, CDC42EP3, CDH16, CEBPA, CEBPG, CEP170P1, CEP63, CETP, CHD1L, CHD3, CHI3L1, CIAO2B, CIRSR,
CKB, CLEC3B, CLIP3, CLMN, CLN3, CLTB, CLTCL1, CNIH4, CNPY3, COA3, COLGALT1, COMMD4, COMMD8, COX8A, CSAD, CSF2RA, CSPG4, CSTA, CTDSPL, CTSA, CXCL2, CXCL8, CXCR2, CXCR4, CYBA,
CYP2E1, CYTH4, CYTL1, DACH1, DAPK1, DCPS, DCUN1D4, DDX23, DENND2D, DEPTOR, DEXI, DHRS7B, DLC1, DLEU1, DMAC2, DNAAF4, DNAH2, DNAJC1, DNAJC12, DNM2, DNPH1, DPEP2, DPT, DUSP7, DYNLL1,
EAF2, EDN2, EEF1D, EFCAB6, EFHC2, EFHD2, EGFL7, EGR3, EHBP1L1, EIF4EBP2, ELF3, ELF4, ELMO1, ELMO3, ENO1, EPHB3, EPS15, EVI2A, EVI2B, EXOSC4, FADD, FAH, FAM117A, FAM120A, FAM171A1,
FAM53B, FBXW4, FCER1A, FCGR1A, FCGR2C, FDFT1, FES, FLNA, FOSL2, FRAT2, FSCN1, FUCA1, FUT2, FUT7, FXYD6, FZD2, GABRE, GAS7, GGT5, GLG1, GLYR1, GNA12, GNS, GOLGA8IP, GRB2,
GRN, GSDMB, GTPBP3, GTSE1, HACD1, HCLS1, HDAC6, HEXB, HGF, HIC2, HIP1R, HIRIP3, HLA-DRB4, HLF, HNRNPA1P3, HNRNPU, HOMER3, HOXA10, HOXA4, HOXA5, HOXA6, HOXA7, HOXB2, HOXB9, HPGD,
HPGDS, HS2ST1, HSD17B12, HSF4, HSPA1B, HSPB2, HTATIP2, HYAL2, ID2, IFI44, IFIT1, IFITM1, IFNGR2, IGF2R, IGFBP7, IGFLR1, IGHV5-78, IKZF1, IL10RB, IL17RA, IL1RN, IL2RA, IL6R, INSR, IPCEF1,
IQCE, IQSEC1, IRAG2, IRAK1, IRF8, ISG20L2, ISOC1, ISYNA1, ITGA7, ITGAV, ITGAX, ITGB2, ITGB7, ITM2A, JAK1, JMJD1C, JUND, KATNB1, KCTD13, KHNYN, KIAA0930, KIR3DL2, KLC1, KMT2A, KNG1,
KRI1, KRT10, KRT18, KRTAP5-8, LAMA5, LAMB2, LAMC3, LAMP1, LAPTM5, LAT2, LCP1, LGALS1, LHFPL2, LILRA1, LILRA2, LILRB2, LILRB4, LMAN2, LOXL1, LPCAT1, LRFN4, LRP6, LRRC20, LST1, LTB4R,
LUZP1, LYST, M6PR, MACIR, MAF, MAGEF1, MALT1, MANSC1, MAPK13, MAPRE2, MAST4, MBIP, MBNL1, MCF2L, MCTP2, MDK, MED8, MEIS1, METAP1, MFSD1, MGST2, MICAL1, MLLT10, MLX, MMP2,
MPL, MPPE1, MR1, MRC1, MROH7, MRPL33, MRPL34, MRPL35, MRPS2, MRPS22, MRTFA, MTMR9, MUC4, MVB12B, MYH10, MYH11, MYO1F, MYO5C, MYRF, NAA16, NAGK, NAGPA, NBL1, NDUFB8, NDUFC1,
NDUFS7, NET1, NHERF2, NID2, NINJ2, NIPBL, NIT2, NKG7, NLRP3, NOVA2, NPM1, NPR3, NPY4R, NR2F2, NUBP1, NUDT11, NUP210, NUP50, NUP62, NXT2, OAZ1, OGG1, OLA1, OPN1SW, OPRL1,
OSBPL8, OXLD1, P2RX3, P4HB, PAGR1, PAQR4, PARL, PBX2, PBX3, PCNX1, PCYT1A, PECAM1, PER2, PGF, PIGF, PILRA, PITPNA, PITPNB, PKM, PLD3, PLOD1, PLPBP, PLXNB2, PLXNC1, PMAIP1,
PMM1, POLD4, POLE, POLR2J3, POU4F1, PPARD, PPID, PPIF, PPL, PPP1R16B, PPP1R3D, PPT2, PRDX1, PRF1, PRKCD, PRKCQ, PRMT2IP, PSD4, PSEN1, PSMB8, PSMD11, PTAFR, PTGIR, PTH2R, PTK2B,
PTP4A3, PTPN14, PTPN2, PTPN22, PTPN9, PTPRCAP, PUDP, PYCARD, PYCR1, QTMAN, RAB27A, RAB29, RAB4B, RAB6A, RAC2, RANBP2, RANGRF, RASL10A, RASSF2, RASSF4, RASSF7, RBBP8, RBKS, RBM23, RBPMS,
RCAN1, RECK, REPS1, RGS14, RHOB, RHOT2, RIPOR1, RMND5B, RNASE2, RNASE3, RNASE6, RNF167, RNF19B, RPL31, RPL36, RPP40, RPS21, RPS6KA1, RRBP1, RRP7A, RRP8, RUNX1, RUNX1T1, RXRA, RXYLT1,
S100A4, S100A6, SAC3D1, SAFB2, SCPEP1, SDF4, SDHB, SDHD, SEC23B, SEL1L3, SELPLG, SEPHS2, SEPTIN11, SERPINB8, SERPINE2, SFMBT1, SH3GLB2, SIDT1, SIPA1, SIPA1L1, SIRPA, SIRPB1, SLA, SLC12A4, SLC13A3,
SLC15A2, SLC16A3, SLC18A2, SLC1A4, SLC24A3, SLC25A11, SLC27A3, SLC36A1, SLC43A3, SLC67A1, SLC68A1, SLC7A1, SLC8B1, SLC9A6, SMARCA1, SMCO4, SMPD1, SMYD2, SNORD35A, SNRNP25, SNTB1, SNX1, SNX10, SNX17, SOX11,
SPCS1, SPG21, SPI1, SPRY1, SRF, SRP72, SRSF5, SSX1, ST18, STAM, STAMBP, STAP1, STAR, STAT4, STAT5A, STAT5B, STK32B, STOM, STS, STXBP6, SULT2A1, SYDE1, SYK, SYNGR2, SZRD1,
TADA3, TAL1, TANK, TBC1D8, TBCD, TBXA2R, TDRD7, TEAD4, TFEB, TFPI, TGFA, TGFB1I1, TGFBRAP1, TGOLN2, THAP11, TIE1, TIGAR, TIMM17B, TIMM23, TIMP3, TK2, TM4SF1, TNFRSF10B, TNFRSF21, TNFSF13,
TNPO2, TNPO3, TOLLIP, TOPBP1, TOR1A, TOR1AIP1, TOR3A, TPD52, TPP1, TPSAB1, TRAF3IP3, TRAPPC10, TREH, TREX1, TRH, TRIM16L, TRIM24, TRIM38, TRIM44, TRMT1, TSHR, TSPAN7, TTC1, TTC3, TXNRD2,
UBE2E1, UNC119, UNC50, UPB1, UPF1, UQCRC1, USP34, WASF1, WDR59, YES1, ZDHHC13, ZMYND8, ZNF274, ZNF318, ZSWIM8

Set: 17597811-SuppTable5
Study: PMID:17597811
Link: http://genesigdb.org/genesigdb/signaturedetail.jsp?signatureId=17597811-SuppTable5
